Organism: Homo sapiens
Source: miEAA, miRPathDB GO Biological process mature

microRNAs (11):
- hsa-miR-708-5p
- hsa-miR-200a-3p
- hsa-miR-29b-1-5p
- hsa-miR-323a-3p
- hsa-miR-145-5p
- hsa-miR-223-3p
- hsa-miR-34c-5p
- hsa-miR-140-5p
- hsa-miR-503-3p
- hsa-miR-143-3p
- hsa-miR-624-3p

microRNA set: signal transduction involved in regulation of gene expression
